BIOCARTA_CHEMICAL_PATHWAY
Homo sapiens, MSigDB C2, Enrichment Map gene sets

Genes (14):
BAD, EIF2S1, PARP1, CASP3, ATM, CASP9, BCL2, CASP6, APAF1, PRKCB, BAX, STAT1, PRKCA, TLN1
